unc-62
Caenorhabditis elegans, WormEnrichr library Gene Interaction Hubs BioGRID 2018

Set type: interaction partners of the named gene

Genes (9):
sma-6 let-23 egl-15 clk-2 sem-5 sos-1 bar-1 let-756 let-60
